Gene set: carbohydrate derivative biosynthetic process (GO:1901137)
Species: Drosophila melanogaster
Database: FlyEnrichr library GO Biological Process 2018
Set type: genes annotated to a Gene Ontology biological process

Genes (16):
- alpha4GT1 (alpha1,4-galactosyltransferase 1)
- GlcAT-P (Glucuronyltransferase P)
- gny (garnysstan)
- CG8298 (uncharacterized protein)
- RnrL (Ribonucleoside diphosphate reductase large subunit)
- RnrS (Ribonucleoside diphosphate reductase small subunit)
- Gk2 (Glycerol kinase 2)
- xit (xiantuan)
- beta4GalNAcTB (beta1,4-N-acetylgalactosaminyltransferase B)
- GlcAT-S (Glucuronyltransferase S)
- CG5167 (uncharacterized protein)
- Gk1 (Glycerol kinase 1)
- CG1271 (uncharacterized protein)
- CG2604 (uncharacterized protein)
- C1GalTA (Core 1 Galactosyltransferase A)
- beta4GalNAcTA (beta1,4-N-acetylgalactosaminyltransferase A)
